Organism: Canis lupus familiaris
Source: Gene Ontology annotations
Aspect: biological process
Evidence codes: ISA sequence alignment

Genes annotated directly (1):
- KCNMA1 (potassium calcium-activated channel subfamily M alpha 1): involved in, ISA PMID:8973172

Further genes annotated to more specific terms (1):
CLCN2

GO term: regulation of aldosterone metabolic process
Any process that modulates the frequency, rate or extent of the chemical reactions and pathways involving aldosterone.
Identifier: GO:0032344
Synonyms: regulation of aldosterone metabolism
Parent terms: is a regulation of ketone metabolic process; is a regulation of steroid metabolic process; is a regulation of hormone metabolic process; is a regulation of small molecule metabolic process
Regulates: regulates aldosterone metabolic process
Child terms with annotated genes: regulation of aldosterone biosynthetic process (1)
